# regulation of cristae formation (GO:1903850)

Organism: Homo sapiens
Source: miEAA, GO Annotations indirect mature

microRNAs (33):
hsa-miR-10a-5p, hsa-miR-1226-5p, hsa-miR-125a-5p, hsa-miR-1304-5p, hsa-miR-15a-5p, hsa-miR-16-5p, hsa-miR-1915-5p, hsa-miR-2682-3p, hsa-miR-3126-5p, hsa-miR-3152-5p, hsa-miR-335-3p, hsa-miR-33b-3p, hsa-miR-362-5p, hsa-miR-4312, hsa-miR-4427, hsa-miR-4510, hsa-miR-500b-5p, hsa-miR-501-5p, hsa-miR-515-3p, hsa-miR-519e-3p, hsa-miR-6127, hsa-miR-6129, hsa-miR-6130, hsa-miR-6133, hsa-miR-6715b-3p,
hsa-miR-6734-5p, hsa-miR-6781-3p, hsa-miR-6819-3p, hsa-miR-6834-5p, hsa-miR-6836-3p, hsa-miR-6875-5p, hsa-miR-6877-3p, hsa-miR-8055
